Organism: Caenorhabditis elegans
Source: Alliance of Genome Resources disease annotations
Evidence codes: IEA electronic annotation

Associated genes (1):
- clh-6 (Chloride channel protein): implicated via orthology, IEA based on CLCN7 (Hsa), Clcn7 (Mmu)

Disease: autosomal dominant osteopetrosis 2
An osteopetrosis characterized by autosomal dominant inheritance of sclerosis predominantly involving the spine, the pelvis, and the skull base, bone fragility and dental abscesses that has material basis in mutation in the CLCN7 gene on chromosome 16p13.
Identifier: DOID:0110938
Synonyms: Albers-Schonberg osteopetrosis; autosomal dominant osteopetrosis type 2; autosomal dominant osteopetrosis, type II; OPTA2
Parent terms: is a autosomal dominant disease; is a spinal disease; is a osteopetrosis
